Organism: Rattus norvegicus
Source: Alliance of Genome Resources disease annotations
Evidence codes: IEA electronic annotation

Associated genes (1):
- Pkhd1 (PKHD1 ciliary IPT domain containing fibrocystin/polyductin): implicated via orthology, IEA based on Pkhd1 (Mmu)

Disease: Caroli syndrome
A syndrome that is characterized by the presence of associated congenital hepatic fibrosis and that is associated with autosomal recessive polycystic kidney disease.
Identifier: DOID:0081394
Synonyms: Caroli's syndrome
Parent terms: is a autosomal recessive disease; is a syndrome; is a hepatic vascular disease; is a bile duct disease; is a vein disease
